Organism: Homo sapiens
Source: Harmonizome dataset GeneRIF Biological Term Annotations
Set type: biological term
Association: gene-biological term associations from literature-supported statements describing functions of genes
Measurement: association by literature curation

Genes (140):
- TLR2 (toll like receptor 2)
- TAFAZZIN (tafazzin, phospholipid-lysophospholipid transacylase)
- NOD2 (nucleotide binding oligomerization domain containing 2)
- RAET1E (retinoic acid early transcript 1E)
- CADM1 (cell adhesion molecule 1)
- NPM1 (nucleophosmin 1)
- CD86 (CD86 molecule)
- BRCA1 (BRCA1 DNA repair associated)
- SELL (selectin L)
- IL6 (interleukin 6)
- FCGR1A (Fc gamma receptor Ia)
- ARF6 (ARF GTPase 6)
- BEST1 (bestrophin 1)
- NCAM1 (neural cell adhesion molecule 1)
- GC (GC vitamin D binding protein)
- FGFR3 (fibroblast growth factor receptor 3)
- CRP (C-reactive protein)
- TPMT (thiopurine S-methyltransferase)
- IL27RA (interleukin 27 receptor subunit alpha)
- TNF (tumor necrosis factor)
- ICAM1 (intercellular adhesion molecule 1)
- CD276 (CD276 molecule)
- EIF4A3 (eukaryotic translation initiation factor 4A3)
- CD70 (CD70 molecule)
- FASLG (Fas ligand)
- CD80 (CD80 molecule)
- HINT1 (histidine triad nucleotide binding protein 1)
- ICAM2 (intercellular adhesion molecule 2)
- TRIM37 (tripartite motif containing 37)
- VIM (vimentin)
- TNFRSF8 (TNF receptor superfamily member 8)
- DEFB4A (defensin beta 4A)
- BRCA2 (BRCA2 DNA repair associated)
- LGR4 (leucine rich repeat containing G protein-coupled receptor 4)
- TNFSF10 (TNF superfamily member 10)
- CCR6 (C-C motif chemokine receptor 6)
- TWIST1 (twist family bHLH transcription factor 1)
- CTSG (cathepsin G)
- MIR21 (microRNA 21)
- HLA-C (major histocompatibility complex, class I, C)
- HDAC6 (histone deacetylase 6)
- SKP1 (S-phase kinase associated protein 1)
- IQGAP2 (IQ motif containing GTPase activating protein 2)
- CLDN1 (claudin 1)
- TLR4 (toll like receptor 4)
- HOXA9 (homeobox A9)
- PROM1 (prominin 1)
- TRDV2 (T cell receptor delta variable 2)
- FYN (FYN proto-oncogene, Src family tyrosine kinase)
- OGG1 (8-oxoguanine DNA glycosylase)
- POU4F2 (POU class 4 homeobox 2)
- PRKAR1A (protein kinase cAMP-dependent type I regulatory subunit alpha)
- FCGRT (Fc gamma receptor and transporter)
- MUTYH (mutY DNA glycosylase)
- KDR (kinase insert domain receptor)
- CAV1 (caveolin 1)
- RBX1 (ring-box 1)
- CXCL17 (C-X-C motif chemokine ligand 17)
- ID1 (inhibitor of DNA binding 1)
- NEWENTRY
- LRRC3B (leucine rich repeat containing 3B)
- ERAP1 (endoplasmic reticulum aminopeptidase 1)
- NPPB (natriuretic peptide B)
- MPZL2 (myelin protein zero like 2)
- KLK3 (kallikrein related peptidase 3)
- IL10 (interleukin 10)
- AFP (alpha fetoprotein)
- MUC2 (mucin 2, oligomeric mucus/gel-forming)
- CD14 (CD14 molecule)
- ILF3 (interleukin enhancer binding factor 3)
- VTCN1 (V-set domain containing T cell activation inhibitor 1)
- FADD (Fas associated via death domain)
- TAP1 (transporter 1, ATP binding cassette subfamily B member)
- AHSG (alpha 2-HS glycoprotein)
- HNRNPD (heterogeneous nuclear ribonucleoprotein D)
- CD209 (CD209 molecule)
- RAD18 (RAD18 E3 ubiquitin protein ligase)
- ORM1 (orosomucoid 1)
- IL27 (interleukin 27)
- FLT1 (fms related receptor tyrosine kinase 1)
- MMP7 (matrix metallopeptidase 7)
- PTEN (phosphatase and tensin homolog)
- CCR7 (C-C motif chemokine receptor 7)
- TLR7 (toll like receptor 7)
- IWS1 (interacts with SUPT6H, CTD assembly factor 1)
- SUFU (SUFU negative regulator of hedgehog signaling)
- AURKB (aurora kinase B)
- TP53 (tumor protein p53)
- TFF3 (trefoil factor 3)
- HLA-G (major histocompatibility complex, class I, G)
- MICA (MHC class I polypeptide-related sequence A)
- CAMP (cathelicidin antimicrobial peptide)
- RNPS1 (RNA binding protein with serine rich domain 1)
- FCMR (Fc mu receptor)
- IGF2 (insulin like growth factor 2)
- DHPS (deoxyhypusine synthase)
- ATM (ATM serine/threonine kinase)
- DDB2 (damage specific DNA binding protein 2)
- CCL20 (C-C motif chemokine ligand 20)
- UPF1 (UPF1 RNA helicase and ATPase)
- DHFR (dihydrofolate reductase)
- HTATIP2 (HIV-1 Tat interactive protein 2)
- TAP2 (transporter 2, ATP binding cassette subfamily B member)
- EOMES (eomesodermin)
- F2 (coagulation factor II, thrombin)
- ERAP2 (endoplasmic reticulum aminopeptidase 2)
- KLRK1 (killer cell lectin like receptor K1)
- TRGV9 (T cell receptor gamma variable 9)
- FCGR3A (Fc gamma receptor IIIa)
- DEFB103B (defensin beta 103B)
- FANCD2 (FA complementation group D2)
- ATAD5 (ATPase family AAA domain containing 5)
- CIITA (class II major histocompatibility complex transactivator)
- CDK1 (cyclin dependent kinase 1)
- IBSP (integrin binding sialoprotein)
- IL33 (interleukin 33)
- MIR10B (microRNA 10b)
- MAPK3 (mitogen-activated protein kinase 3)
- EBAG9 (estrogen receptor binding site associated antigen 9)
- CUL1 (cullin 1)
- CDH1 (cadherin 1)
- SERPINB9 (serpin family B member 9)
- SDHC (succinate dehydrogenase complex subunit C)
- CTNNA1 (catenin alpha 1)
- GMDS (GDP-mannose 4,6-dehydratase)
- IRF4 (interferon regulatory factor 4)
- RIGI (RNA sensor RIG-I)
- FBLN1 (fibulin 1)
- MAPK1 (mitogen-activated protein kinase 1)
- ITPA (inosine triphosphatase)
- FAS (Fas cell surface death receptor)
- PTCH1 (patched 1)
- ABCB11 (ATP binding cassette subfamily B member 11)
- DEFB1 (defensin beta 1)
- ZNF154 (zinc finger protein 154)
- IFNG (interferon gamma)
- ULBP2 (UL16 binding protein 2)
- CHEK2 (checkpoint kinase 2)
- PIGA (phosphatidylinositol glycan anchor biosynthesis class A)
- PRF1 (perforin 1)

Gene list: surveillance
